Organism: Homo sapiens
Source: Enrichr library Elsevier Pathway Collection
Set type: genes taking part in a curated pathway
Resource: http://www.transgene.ru/disease-pathways/

Genes (13):
CDKN1A, HDAC2, MUC5AC, MUC5B, NFE2L2, SIRT1, SIRT6, TLR1, TLR2, TLR4, TLR6, TLR9, VEGFA

Gene set: Proteins with Altered Expression in Chronic Obstructive Pulmonary Disease
